Organism: Rattus norvegicus
Source: Gene Ontology annotations
Aspect: biological process
Evidence codes: IEA electronic annotation; ISO sequence orthology

Genes annotated directly (3):
- Plscr1 (phospholipid scramblase 1): involved in, ISO
- Ptdss1: involved in, IEA; ISO
- Ptdss2: acts upstream of or within, ISO | involved in, IEA; ISO

GO term: phosphatidylserine biosynthetic process
The chemical reactions and pathways resulting in the formation of phosphatidylserines, any of a class of glycerophospholipids in which the phosphatidyl group is esterified to the hydroxyl group of L-serine.
Identifier: GO:0006659
Synonyms: phosphatidylserine anabolism; phosphatidylserine biosynthesis; phosphatidylserine formation; phosphatidylserine synthesis
Parent terms: is a phosphatidylserine metabolic process; is a modified amino acid biosynthetic process; is a glycerophospholipid biosynthetic process
